Neuron:Brain
Homo sapiens, Enrichr library CellMarker Augmented 2021

Set type: marker genes of a cell type
Resource: http://biocc.hrbmu.edu.cn/CellMarker/

Genes (34):
- ARMH4 (armadillo like helical domain containing 4)
- CDO1 (cysteine dioxygenase type 1)
- CNTN4 (contactin 4)
- COBL (cordon-bleu WH2 repeat protein)
- DCLK3 (doublecortin like kinase 3)
- DCN (decorin)
- DLX1 (distal-less homeobox 1)
- DLX2 (distal-less homeobox 2)
- DLX5 (distal-less homeobox 5)
- DLX6 (distal-less homeobox 6)
- DPYSL5 (dihydropyrimidinase like 5)
- ELAPOR1 (endosome-lysosome associated apoptosis and autophagy regulator 1)
- ENO2 (enolase 2)
- GFAP (glial fibrillary acidic protein)
- GLRA2 (glycine receptor alpha 2)
- GRIA3 (glutamate ionotropic receptor AMPA type subunit 3)
- KCNK1 (potassium two pore domain channel subfamily K member 1)
- KDR (kinase insert domain receptor)
- LNX1 (ligand of numb-protein X 1)
- LRRTM3 (leucine rich repeat transmembrane neuronal 3)
- MAP2 (microtubule associated protein 2)
- MARK4 (microtubule affinity regulating kinase 4)
- NELL1 (neural EGFL like 1)
- NES (nestin)
- NFASC (neurofascin)
- NXPH1 (neurexophilin 1)
- PNOC (prepronociceptin)
- RBFOX3 (RNA binding fox-1 homolog 3)
- RELN (reelin)
- SLC10A4 (solute carrier family 10 member 4)
- SLITRK1 (SLIT and NTRK like family member 1)
- SST (somatostatin)
- SYP (synaptophysin)
- TMEM130 (transmembrane protein 130)
